Gene set: protein kinase activator activity (GO:0030295)
Species: Caenorhabditis elegans
Database: WormEnrichr library GO Molecular Function GeneRIF
Set type: genes linked to the term through PubMed papers that mention both

Genes (25):
- atf-7 (Transcription factor atf-7)
- cdc-37 (Hsp90 chaperone protein kinase-targeting subunit;putative Hsp90 co-chaperone cdc37)
- cdc-42 (Cell division control protein 42 homolog)
- cdk-1 (Cyclin-dependent kinase 1)
- end-1 (GATA-type domain-containing protein)
- fat-1 (Omega-3 fatty acid desaturase fat-1)
- ire-1 (Serine/threonine-protein kinase;non-specific serine/threonine protein kinase)
- kgb-1 (GLH-binding kinase 1)
- ksr-1 (Kinase suppressor of Ras A)
- let-502 (Rho-associated protein kinase let-502)
- lin-35 (Retinoblastoma-like protein homolog lin-35)
- lin-45 (Raf homolog serine/threonine-protein kinase)
- lit-1 (Serine/threonine kinase NLK)
- mev-1 (Succinate dehydrogenase cytochrome b560 subunit, mitochondrial)
- mrck-1 (Serine/threonine-protein kinase mrck-1;non-specific serine/threonine protein kinase)
- pek-1 (Eukaryotic translation initiation factor 2-alpha kinase pek-1)
- plp-1 (Transcriptional activator plp-1)
- pmk-1 (Mitogen-activated protein kinase pmk-1)
- pop-1 (Protein pop-1)
- rhgf-2 (DH domain-containing protein)
- rho-1 (Ras-like GTP-binding protein rhoA)
- sys-1 (Beta-catenin homolog sys-1)
- tlk-1 (Protein kinase domain-containing protein;Serine/threonine-protein kinase tousled-like 1)
- wrm-1 (Armadillo repeat-containing protein wrm-1)
- xbp-1 (X-box-binding protein 1)
